Organism: Homo sapiens
Source: CellMarker 2.0
Tissue: Skin
Condition: normal

Marker genes (2):
- CDH19 (cadherin 19): experiment (PMID 35013299)
- MLANA (melan-A): experiment (PMID 35013299)

Cell type: Melanocytes and Schwann cell, Skin
Papers: Single cell transcriptomic landscape of diabetic foot ulcers. Nature communications 2022 (PMID 35013299)
